Organism: Homo sapiens
Source: miEAA, miRWalk GO mature

microRNAs (24):
hsa-miR-124-3p, hsa-miR-125a-5p, hsa-miR-125b-5p, hsa-miR-141-3p, hsa-miR-146b-5p, hsa-miR-16-5p, hsa-miR-181c-5p, hsa-miR-186-5p, hsa-miR-199a-5p, hsa-miR-199b-5p, hsa-miR-19b-1-5p, hsa-miR-200b-3p, hsa-miR-205-5p, hsa-miR-21-5p, hsa-miR-221-3p, hsa-miR-222-3p, hsa-miR-26b-5p, hsa-miR-326, hsa-miR-331-3p, hsa-miR-335-5p, hsa-miR-375-3p, hsa-miR-424-5p, hsa-miR-548d-3p, hsa-miR-559

microRNA set: GO0023014 signal transduction by phosphorylation
